Glutamatergic cns, Cerebella
Mus musculus, singleCellBase

Papers: A Single-Cell Transcriptional Atlas of the Developing Murine Cerebellum
Tissue: Cerebella

Markers, PMID 30220501 (2):
Meis2, Lhx2
